# positive regulation of cardiac conduction (GO:1903781)

Organism: Mus musculus
Source: miEAA, GO Annotations indirect mature

microRNAs (7):
- mmu-miR-1894-5p
- mmu-miR-326-3p
- mmu-miR-330-5p
- mmu-miR-3473c
- mmu-miR-34b-3p
- mmu-miR-3971
- mmu-miR-760-5p
